Enzymatic degradation of dopamine by COMT
Homo sapiens, miEAA, miRPathDB Reactome mature

microRNAs (2):
hsa-miR-513b-5p, hsa-miR-5000-5p
